HUPT3 (part 1 of 2)
Homo sapiens, Harmonizome dataset CCLE Cell Line Gene CNV Profiles

Set type: cell line
Association: gene-cell line associations by copy number variation of gene across cell lines
Measurement: copy number variation by microarray

High copy number (1322):
RAD9B IFT81 CSHL1 ACACB MMAB ANAPC7 LINC00939 LRRC37A3 MARCHF10 SVOP GLTP GPN3 TACO1 ALKBH2 LINC02393 DCAF7 VPS29 FAM222A CPSF4L MIR5047 TCTN1 EFCAB3 TMEM132B HVCN1 USP30-AS1
VCF1 FICD ACE FAM222A-AS1 PLEKHM1P1 DDX5 DLG5 GH1 GH2 USP30 KCNH6 METTL2A CEP95 ICAM2 GIT2 ARHGAP27P1 MAP3K3 SSH1 FTSJ3 PRR29 MYL2 ATP2A2 SLC39A11 FAM216A MTNAP1
SMURF2 ISCU C12orf76 TLK2 TRPV4 SSTR2 PPTC7 PSMC5 CSH2 CSH1 CCDC63 TCHP SMARCD2 MILR1 DDX42 MVK RELL1 AACS MIR4497 TANC2 WSCD2 MIR3064 UNG DAO SCN4A
CD79B CYB561 VHRT COG1 SART3 PPP1CC ARPC3 ANKRD13A CCDC47 MRC2 TCAM1P CMKLR1 FOXN4 TBC1D3P2 POLG2 SNORD104 SNORA50C ERN1 TEX2 POLR3A ZFAT-AS1 OR12D2 OR11A1 OR14J1 OR5V1
OR12D3 OR10C1 GABBR1 HLA-F MOG OR2H1 ZFP57 MAS1L UBD TRIM27 HLA-F-AS1 IFITM4P HLA-G LOC401242 SNORD32B OR2H2 LINC01015 LOC100129636 ZNF311 OR2W1 OR2B3 LOC554223 HCG4 OR2J3 ZKSCAN4
ZSCAN26 NKAPL ZSCAN9 TOB2P1 SCAND3 GPX5 ZSCAN12 ZSCAN23 ZKSCAN3 ZSCAN31 GPX6 PGBD1 TRIM31 TRIM40 TRIM10 TRIM15 TRIM26 HLA-L RNF39 POLR1H PPP1R11 HLA-J HCG9 POLR1HASP RABL2A
PGM2 GSDMC PRKCA EIF5AL1 OR2J2 TSBP1 LINC00507 PLEKHM1 DLG5-AS1 DHX37 KCTD10 RILPL2 UBE3B DNAH10 CUX2 ATP6V0A2 KMT5A NWD2 CORO1C SBNO1 SELPLG PGCKA1 CCDC92 TMEM119 ZNF664
MIR30D MIR30B H1-5 H2AC16 H4C13 H3C11 LOC100506746 C4orf36 ZNF165 ZSCAN12P1 ZKSCAN8 ZSCAN16 OR2B6 MUCL3 MUC21 MUC22 SFTA2 VARS2 MIR4640 DDR1 GTF2H4 HCG18 HCG17 HCG27 POU5F1
TCF19 PSORS1C3 SLC10A6 PTPN13 SFRP1 AIF1 DDX39B SNORD84 NFKBIL1 ATP6V1G2-DDX39B ATP6V1G2 MCCD1 MIR4646 APOM LY6G5C LY6G5B CSNK2B GPANK1 SNORD117 C6orf47 TNXA CYP21A1P CYP21A2 MICB C4B
DXO WHR1 C4B_2 C4A CFB SNORD48 EHMT2 NCR3 HSPA1B HSPA1A TNF MIR1236 LST1 NELFE SKIC2 SLC44A4 NEU1 SNORD52 ZBTB12 C2 LTB LTA SNHG32 BAG6 VWA7
VARS1 SAPCD1 LY6G6C LY6G6E LY6G6D SNORA38 HSPA1L CLIC1 MPIG6B DDAH2 LY6G6F ABHD16A LSM2 MSH5-SAPCD1 MSH5 PRRC2A HCP5 HCG26 MICA LOC286094 NOTCH4 PPT2-EGFL8 PPT2 LOC100507547 PRRT1
FKBPL AGER AGPAT1 PBX2 RNF5 EGFL8 GPSM3 TMED2 DDX55 RILPL1 MIR3908 SNRNP35 KHDRBS3 SH2D3A ST3GAL1 GPR108 TRIP10 GTF2F1 SLC25A41 TNFSF9 TUBB4A MIR3940 KHSRP ACER1 ALKBH7
CLPP PSPN CD70 TNFSF14 C3 SLC25A23 HLA-B ZNF664-RFLNA RFLNA BRI3BP MED13 LOC100128554 LINC00857 ZFAT H3C12 H2BC17 OR2B2 H2AC17 HRCT1 SPAAR OR13J1 OR2S2 TMEM8B RECK MLXIP
BCL7A DIABLO B3GNT4 IL31 VPS33A CFAP251 LRRC43 AFF1 MDC1 NRM PPP1R18 C6orf15 PSORS1C2 CDSN TUBB FLOT1 IER3 PSORS1C1 RPP21 TRIM39-RPP21 TRIM39 CCHCR1 HLA-C MIR5188 UBC
SCARB1 TCTN2 TOPORS TZMP1 RIGI ACO1 GINS4 GOLGA7 GPAT4 MYO1H TAF1L NDUFB6 EIF2B1 LINC00856 RPS24 ZCCHC24 PPIF ZMIZ1-AS1 ZMIZ1 SNORA33 SNORD101 SNORD100 RPS12 SLC18B1 VNN2
VNN3P VNN1 HCG22 NDRG1 CCN4 KNTC1 HCAR2 HCAR3 HCAR1 RSRC2 CRB3 PECAM1 LINC02089 ABCB9 MIR4304 ARL6IP4 OGFOD2 LOC100507091 PITPNM2 CDK2AP1 MTRFR MPHOSPH9 C6orf136 DHX16 ATAT1
PPP1R10 MRPS18B MIR877 HLA-E ABCF1 GNL1 PRR3 KIF2B MIR486-1 AP3M2 CLIP1-AS1 ZCCHC8 CLIP1 NKX6-3 GTF2H3 LRRC37A2 SLA TG TMEM71 PHF20L1 PSMD9 ATF6B NSF NRG3 DENR
CCDC62 HIP1R VPS37B HBS1L MELK CCIN CLTA GNE NCOR2 CEP78 RNF38 VAV1 ZMAT4 LINC00326 SPAG8 FAM221B HINT2 MSMP GBA2 CREB3 TLN1 TPM2 CA9 RGP1 NPR2
MLLT1 CCDC107 SIT1 RMRP ARHGEF39 GLIPR2 USP32 CLEC4G CD209 CLEC4GP1 CLEC4M EVI5L FLJ22184 LYPLA2P2 PEX11G LOC100128573 SAXO5 TNFRSF11B CTXN1 TIMM44 SNAPC2 TGFBR3L CASP8AP2 MAL2 CNR1
DENND1C DNAAF11 LRRC8E MAP2K7 HLA-A FCER2 KAT6A DSCC1 PCP2 PET100 XAB2 CAMSAP3 LINC00977 ZNF358 TAF2 MCOLN1 ENPP2 PNPLA6 FLJ25758 TRIB1 ADGRE4P ANK1 CCL25 ELAVL1 RARS2
SLC35A1 CCN3 BCLAF1 MTFR2 MAP7 NSFP1 PDE7B RETN STXBP2 TRAPPC5 MCEMP1 ASAP2 ARHGEF18 NME2 NME1-NME2 NME1 UTP18 SAMD12-AS1 CERS4 PRCP ADGRE1 FBN3 OR4F17 HAS2-AS1 HAS2
FAM181B MAP3K5 EYA4 LINC01010 INSR LINC00861 HMGA1P7 SGK1 MBD3L2 MBD3L3 MBD3L4 MBD3L5 CCDC90B ZNF557 COLEC10 MTBP ADAMTS10 PCF11 ANKRD42 MARCHF2 SNORA70E RAB30-DT DDIAS HNRNPM SAMD12
APOH TCIM CCDC89 CREBZF TMEM126A TMEM126B PICALM CCDC83 KANK3 ALDH8A1 MIR3662 MIR4999 ANGPTL4 RAB11B-AS1 RAB11B RPS28 SOX9 SACK1A-AS1 ZHX2 MBTD1 ACTL9 EXT1 MYO1F ZNF414 RAB30
PRAM1 MRPL13 FAM20A ARL17B MAP2K6 IDO1 PRKAR1A DNAJB12 MIR635 WIPI1 SLC16A6 ANAPC16 ARSG SPOCK2 MIR4524B MIR4524A ABCA6 AXIN2 NDUFA7 MIR4748 TMED1 MIR199A1 C19orf38 MIR4801 IDO2
AHI1 MYB LINC00511 LOC440461 OR7E24 ZNF699 ZNF559 ZNF177 ZNF559-ZNF177 OR7D4 THOC3 ZNF266 TNXB OR7D2 OR10H5 ABCA10 OR10H1 UCA1 DERL1 SACK1A MIR4663 C8orf76 TBC1D31 ZNF317 MIR634
MBD3L1 MUC16 ZNF558 DEPTOR RAB8A OR2Z1 GNA13 AMZ2P1 OR7G3 OR7G1 OR1M1 OR7G2 TIMM29 YIPF2 CARM1 MICU1 CHST3 DDIT4 ASCC1 PSMD12 ABCA9 ABCA8 AHI1-DT SYTL2 ILF3-DT
CA10 AMZ2 MIR4676 HELZ CYP4F24P ZNF121 ZNF561 ZNF561-AS1 ZNF562 ABCA5 LINC00673 KCNJ2-AS1 KCNJ2 SNTB1 ADAM2 ATG4D MIR1238 ADAM18 LINC00964 ZNF572 SQLE COL14A1 SPAG9 KLHL38 CACNG5
TECR DNAJB1 MIR639 NDUFB7 LINC01002 LINC00674 CLEC17A RNF139 TYW2 LINC00661 RGS9 OR10H4 SAMD1 PRKACA LOC113230 KPNA2 CYP4F11 ZHX1 ZHX1-C8orf76 ANXA13 VCL PLAU C10orf55 ACSF2 RSAD1
CHAD CACNA1G-AS1 EPN3 MYCBPAP SPATA20 RLN3 TPM4 AP3M1 CYP4F2 KRTAP9-8 PLA2G12B OIT3 MIR638 ZNF812P QTRT1 ILF3 DNM2 SLC44A2 FAM91A1 LRRC59 MRPL27 EME1 OR10H3 FBXL12 ZNF846
ZNF560 UBL5 PIN1 KCNJ16 SPPL2C CDKN2D KRI1 ARL17A AP1M2 LINC02210 DNAJC9-AS1 ANXA7 CFAP70 MRPS16 GNAQ DNAJC9 MSS51 ECD NUDT13 FAM149B1 P4HA1 ARF2P LOC644172 ATAD2 FER1L6-AS1
NTAQ1 PTGER1 GIPC1 ZNF333 OR7C1 COL18A1 RPL23AP7 ASF1B LOC284080 LINC00905 TATDN1 IL27RA PALM3 CYP4F3 LRRC37A4P KRTAP9-3 SPC24 SMARCA4 OR10H2 ANKRD40 LUC7L3 ABCC3 WFIKKN2 HCRT GHDC
KCNH4 EEFSEC OR7A17 ADGRL1 LOC100507373 MAPT-IT1 MAPT-AS1 MCU XYLT2 ZNF426 MIR548AI GLUD1P3 BMS1P4 PLEKHH3 CCR10 TUBG2 MTSS1 NDUFB9 CACNG4 TUBG1 NOL11 SNORA38B CNTD1 VPS25 WNK4
COA3 RAMP2-AS1 RAMP2 PPP3CB USP54 FBXO32 TMEM65 LRATD2 TOB1-AS1 TOB1 POFUT4 SEC24C CHCHD1 ZNF503-AS2 ZNF503 ZNF503-AS1 COMTD1 VDAC2 OR7A5 OR7A10 ADGRE2 C17orf58 BPTF PKN1 CYP4F8
ITGA3 KEAP1 RFX1 DCAF15 HSPB9 KAT2A RAB5C DHX58 NKIRAS2 RASAL3 LDLR FER1L6 SHFL RDH8 COL5A3 C3P1 OLFM2 HSD17B1 CACNG1 DLX3 DLX4 TMEM205 SWSAP1 CCDC159 PLPPR2
RAB3D ZNF490 AGAP5 MYOZ1 SYNPO2L DNAJC7 CNP ZSWIM8-AS1 NDST2 ZSWIM8 TMEM92 PSMC3IP COASY MLX MIR5010 CNTNAP1 S1PR5 STH NAGLU NSMCE2 EPHX3 BRD4 PODNL1 SLC35D3 NBR2
NHEG1 IL20RA ADGRE5 PGLYRP2 CYP4F22 EIF3G SNORD105 SNORD105B P2RY11 PPAN PPAN-P2RY11 MIR4322 DNMT1 S1PR2 MRPL4 ANGPTL6 ICAM1 ZNF385C ICAM5 ICAM4 AKAP8 AKAP8L WIZ MIR1470 CAMK2G
STAT5B RND2 VAT1 ZNF653 ACP5 ZNF627 FRG1 RUNDC1 RPL27 ELOF1 PRKCSH ODAD3 CNN1 ECSIT ELAVL3 RGL3 EPOR PTGES3L IFI35 CRHR1 BECN1 SGCA H1-9P PPP1R9B COL1A1
SAMD14 ATP6V0A1 RETREG3 LINC00671 AOC2 AOC3 AOC4P G6PC1 AARSD1 PTGES3L-AARSD1 PSME3 PDK2 TSPAN16 PITPNC1 STAT5A DUSP13B DUSP29 IL22RA2 KAT6B EZH1 IFNGR1 SAMD8 CC2D1A NGFR WASHC5
KRT14 KRT9 ZGLP1 FDX2 RAVER1 CDC37 MIR1181 ZNF791 ANGPTL8 KANK2 ZNF652 CACNA1G KRT13 LINC00974 OR7C2 ZNF763 ZNF433 ZNF878 ZNF844 ZNF625 ZNF136 UBTF CEP112 ZNF700 ZNF69
ZNF439 ODAD4 CD320 KRTAP17-1 KRTAP16-1 SLC4A1 CAVIN1 SLC1A6 STAT3 KLHL11 TEKTL1 KLHL10 KRT19 KRT15 MIR181D MIR181C MIR24-2 MIR27A BRME1 NANOS3 MIR23AHG MIR23A NOTCH3 C19orf53 PHB1
ADGRE3 ICAM3 NXPH3 TMUB2 ATXN7L3 HROB ASB16-AS1 ASB16 TYK2 MIR4476 DHPS MAN2B1 WDR83 WDR83OS GET3 FBXW9 TRIR TNPO2 SNORD41 DOCK6 EIF1 MRI1 YJU2B KRT38 LOC100505782
KRT32 KRT35 KRT36 KRT31 KRT37 KRT20 ZNF788P ZNF20 ZNF625-ZNF20 ZNF564 ZNF441 ZNF833P ZNF823 PSPC1 ZNF44 ACLY ZNF491 ZNF440 KRT33A DNASE2 SLC25A39 NT5C3B DUX4L4 KRTAP4-1 KRTAP4-3
KRTAP4-2 KRTAP4-5 KRTAP4-4 KRTAP4-6 ZSWIM4 KRTAP9-1 RGPD4 KRTAP4-12 HOOK2 BEST2 NACC1 LYL1 TRMT1 IER2 STX10 KRT17 KRT42P KRT16 SPOP CASP14 KRTAP4-11 DDX39A KAT7 TAC4 FLJ45513
GAST G6PC3 TMEM101 NAGS LSM12 RPRML MIR5089 WNT3 WNT9B SLC35B1 GOSR2 MPHOSPH8 HAP1 KRT12 ZNF442 ZNF563 ITGA2B GRN FAM171A2 ZMYM2 GPATCH8 ZNF709 MAST1 RTBDN KRT23
FARSA KLF1 SYCE2 GCDH CALR GADD45GIP1 RAD23A FKBP10 P3H4 CD300LG RUNDC3A KRTAP4-9 FAM215A ADK KRTAP2-3 RNASEH2A PRDX2 JUNB KRT39 KRTAP3-1 KRTAP3-2 KRTAP3-3 KRT40 KRTAP1-3 KRTAP1-5
KRTAP1-1 KRTAP2-2 KRTAP2-1 HACL2 SYDE1 FRG2 HDAC5 OR1I1 JUP ZNF799 PDE4A PPY MIR1208 PYY MIR4540 FAM117A KRT10-AS1 KRT10 KRT28 MIR2117 DHRS4L2 DAND5 MIR4475 KRT33B CCDC200
TMEM106A MYL4 KRTAP2-4 ZNF443 PEX7 MRPL45P2 CACNA1A AP1G2 JPH4 DHRS4-AS1 DHRS2 MAPT KRT26 KRT25 GJC1 KRT27 HIGD1B FZD2 DBF4B NBR1 NRL CPNE6 CARMIL3 FITM1 DCAF11
EMC9 PSME2 PSME1 PCK2 MPP2 NFIX DHRS4L1 ARL4D GOLGA8IP ZFHX2 THTPA HEXIM1 HEXIM2 GFAP DNAAF19 C1QL1 KIF18B ADAM11 EFTUD2 DCAKD ETV4 DHX8 RNF31 CHMP4A REC8
TM9SF1 IPO4 TSSK4 MDP1 IRF9 NEDD8 NEDD8-MDP1 GMPR2 TINF2 CEBPE C14orf119 CROCC TGM1 EFCAB13 CCDC43 CDC27 ITGB3 DHRS4 MEOX1 MPP3 MIR208B CMA1 LOC100130964 SYNRG KRT24
ACBD4 GJD3 MEIOC ZMYM5 OR10G3 CYP4F12 SALL2 OR10G2 SOST DUSP3 SLC7A8 CDH24 REM2 ACIN1 ARHGAP27 CBLN3 KHNYN SDR39U1 NYNRIN FMNL1 MIR4707 RBM23 C14orf93 HAUS4 PRMT5
AJUBA RIPK3 NFATC4 PSMB5 PSMB11 ADCY4 RABGGTA LTB4R NOP9 CIDEB LTB4R2 DHRS1 DAD1 KRTAP9-9 MIR1207 ABHD4 CTSG GZMH GZMB TBKBP1 NGDN DDX52 METTL3 MIR208A SLC7A7
LRP10 RPGRIP1 OXA1L RAB2B TOX4 SNORD8 SUPT16H SNORD9 CHD8 KRTAP9-4 KRT222 MMP14 MRPL52 CFAP97D1 NMT1 OR4E2 TBX21 MAP3K14 SPATA32 MAP3K14-AS1 MIR1206 KRTAP4-8 NPEPPS KPNB1 BCL2L2
PPP1R3E PABPN1 BCL2L2-PABPN1 SLC22A17 IL25 CMTM5 EFS MYH6 MYH7 RARA CDC6 STXBP6 KRT34 LINC00641 TNS4 TOP2A HOMEZ MIR1205 OR4K13 ACTR3C OR5AU1 HNRNPC

Low copy number (1876):
RASEF, SLC15A4, NUP210L, L3MBTL2, KCNAB1-AS2, TMEM132C, GLT1D1, SYNE1, OLFM3, LTBR, PDGFC, RPS26, RAB5B, PMEL, CDK2, SUOX, IKZF4, DGKA, PYM1, DNAJC14, TMEM198B, MMP19, ORMDL2, OR6C75, SARNP,
OR6C65, GDF11, CD63, OR6C76, OR6C2, RDH5, ERBB3, OR2AP1, ITGA7, BLOC1S1, BLOC1S1-RDH5, TMT1B, OR6C70, OR6C68, OR6C4, OR9K2, OR6C3, DYRK2, OR6C74, OR6C6, OR10A7, ARID1B, DNAH14, UPK1A, UPK1A-AS1,
ETV2, ZBTB32, COX6B1, TMEM147, LOC100506469, GAPDHS, ATP4A, HAUS5, RBM42, PROSER3, LIN37, ARHGAP33, PRODH2, HSPB6, U2AF1L4, PSENEN, IGFLR1, FDXR, CDR2L, HID1, GRIN2C, OTOP2, USH1G, NAT9, MIR3615,
NHERF1, CD300LF, CAND1, GNPTAB, DRAM1, SYCP3, WASHC3, CALCOCO1, NPFF, MIR196A2, HOXC13-AS, HOTAIR, HOXC11, HOXC10, HOXC13, HOXC12, TARBP2, AMHR2, PRR13, MAP3K12, PCBP2, SP7, SLC61A1, ITGB7, CSAD,
ZNF740, RARG, IGFBP6, CSRNP2, SCAF11, LOC284412, LOC100240734, LINC02381, MIR3198-2, SPIC, ARL1, NFE2, COPZ1, MIR148B, ITGA5, ZNF385A, GPR84, GTSF1, SLC17A8, DEPDC4, SCYL2, TAMALIN, ATG101, ACVR1B, KRT7,
LINC00592, KRT81, SLC25A19, KRTDAP, DMKN, GGA3, MRPS7, LOC100287042, MIF4GD, SBSN, FFAR2, NT5C, ARMC7, SUMO2, NUP85, SOWAHB, COL28A1, PCED1B-AS1, PCED1B, AMIGO2, MIR4698, HAMP, USF2, LSR, LLPH,
HELB, TMBIM4, RPSAP52, AAAS, MYG1, PFDN5, ESPL1, LRFN3, POLR2I, WDR62, FIGNL2, TBCB, NPHS1, HCST, KMT2B, TYROBP, COX7A1, MRPL14, TMEM63B, ANKRD33, ZNF565, ZNF146, KCTD2, SLC16A5, ATP5PD,
MRPL58, ST6GALNAC2, ST6GALNAC1, MIR636, JMJD6, METTL23, SRSF2, LYZ, LRRC10, YEATS4, CCT2, MIR3913-2, MIR3913-1, MIR1279, OTOP3, FADS6, SLC38A12, RAB37, CD300LB, CD300LD-AS1, CD300LD, NUP37, IGF1, PMCH, WDR87,
ZNF781, LOC644554, ZFP30, ZNF607, ZNF540, PARPBP, ZNF571-AS1, ZNF571, ZNF573, ZNF569, FBF1, ZNF527, ZNF875, UTP20, HPN, FXYD3, ZNF792, TSLIG3C, SPRED3, RASGRP4, GGN, SCN1B, FXYD7, FXYD1, LGI4,
GRAMD1A, HPN-AS1, PSMD8, LOC283335, ATF7, LOC100652999, ATP5MC2, HOXC9, HOXC8, HOXC6, HNRNPA1, CBX5, KCNH3, MCRS1, FAM186B, TMPRSS12, TUBA1C, RHEBL1, SP1, TUBA1A, KRT6B, PRPH, SPATS2, RND1, KRT6C,
KRT6A, KRT5, LOC100335030, DNAJC22, PRKAG1, KRT3, KRT1, KRT2, KRT74, KRT73, KRT72, TROAP, C1QL4, KMT2D, WNT10B, DDX23, CACNB3, DDN, KRT76, KRT82, GAS2L3, KRT71, MIR4701, ADCY6, SPMIP11,
LETMD1, CCNT1, HIGD1C, TMT1A, SNORA2B, IFNL1, IFNL2, ACP7, LOC100240735, MIR615, SMUG1, HOXC5, HOXC4, FBXO17, MRPS12, SARS2, FBXO27, ZNF383, MYBPC1, OR6C1, MUCL1, GLYCAM1, DCD, LACRT, NCKAP1L,
PPP1R1A, PDE1B, TESPA1, NEUROD4, LLGL2, MIR3678, TMEM94, TSEN54, CASKIN2, KRT86, NR4A1, KRT80, LINC02874, ACTR6, ZFAND4, LOC100128682, SNORD1A, SNORD1B, SNORD1C, SNHG16, JPT1, RHBDF2, FAM187B, IRAK3, CAPN11,
THAP8, CLIP3, ALKBH6, SDHAF1, SCN8A, NFKBID, APLP1, KIRREL2, SCGB1B2P, SCGB2B2, WTIP, CAPNS1, LINC03040, KCNMA1, GPRC5C, CD300A, GPR142, BTBD17, UBALD2, PRPSAP1, SPHK1, AANAT, DNAI2, LGALS4, CPSF6,
LOC100507250, SLC35E3, RAP1B, SNORA70G, VEGFA, GTPBP2, MAD2L1BP, RSPH9, MRPS18A, NFKBIB, CCER2, HNRNPL, ECH1, RINL, SIRT2, FOXJ1, EP300, FKBP11, ARF3, RNF157-AS1, KCNMB4, CNOT2, BEST3, LINC02389, TBC1D30
